Organism: Mus musculus
Source: Enrichr library MGI Mammalian Phenotype 2017
Set type: genes associated with a phenotype

Genes (13):
Des Dmd Flnc Gars1 Itgb1 Lama2 Mbnl3 Nfatc3 Pomgnt1 Ppp3ca Ryr1 Stac3 Zfp106

Gene list: MP:0009406 decreased skeletal muscle fiber number
